Organism: Xenopus tropicalis
Source: Alliance of Genome Resources disease annotations
Evidence codes: IEA electronic annotation

Associated genes (11):
- usp25 (ubiquitin specific peptidase 25): implicated via orthology, IEA based on USP25 (Hsa)
- dnm1 (dynamin 1): implicated via orthology, IEA based on Dnm1 (Mmu)
- casr (calcium-sensing receptor): implicated via orthology, IEA based on CASR (Hsa)
- slc12a5 (solute carrier family 12 member 5): implicated via orthology, IEA based on SLC12A5 (Hsa)
- napa (NSF attachment protein alpha): implicated via orthology, IEA based on Napa (Rno)
- cacna1a (calcium channel, voltage-dependent, P/Q type, alpha 1A subunit): implicated via orthology, IEA based on CACNA1A (Hsa)
- kcnma1 (potassium calcium-activated channel subfamily M alpha 1): implicated via orthology, IEA based on KCNMA1 (Hsa)
- gabra1 (gamma-aminobutyric acid (GABA) A receptor, alpha 1): implicated via orthology, IEA based on Gabra1 (Mmu)
- rorb (RAR related orphan receptor B): implicated via orthology, IEA based on RORB (Hsa)
- cacnb4 (calcium channel, voltage-dependent, beta 4 subunit): implicated via orthology, IEA based on CACNB4 (Hsa)
- slc2a1 (solute carrier family 2 (facilitated glucose transporter), member 1): implicated via orthology, IEA based on SLC2A1 (Hsa)

Further genes annotated to more specific terms (24):
stx1b, fmr1, scn3a, frx1l, scn8a, scn4a, robo1, gabrg2, vars2, vars1, slc32a1, chd2, tbc1d24, slc25a10, zfhx3, scn5a, scn1b, scn2a, hcn1, scn1a, gabrd, robo3, slc6a1, robo2

Disease: Idiopathic Generalized Epilepsy
This s a type of epilepsy where seizures originate from both sides of the brain simultaneously, with no identifiable structural abnormality. It is characterized by generalized seizures, including absence, myoclonic, and generalized tonic-clonic seizures. IGE is often considered genetic, with a predisposition to seizures due to genetic factors.
Identifier: DOID:9009315
Synonyms: EIG; genetic generalized epilepsy; primary generalized epilepsy
Parent terms: is a generalized epilepsy
Child terms with annotated genes: generalized epilepsy with febrile seizures plus (12); myoclonic-atonic epilepsy (11); idiopathic generalized epilepsy 20 (1)
